Disease: nephrogenic diabetes insipidus
Species: Homo sapiens
Database: GenCC gene-disease validity submissions
Identifier: MONDO:0016383

Genes (2):
- AQP2 (aquaporin 2): supportive (autosomal dominant, Orphanet) PMID:20301356; definitive (autosomal recessive, Natera); definitive (autosomal dominant, Natera)
- AVPR2 (arginine vasopressin receptor 2): supportive (autosomal dominant, Orphanet) PMID:20301356; definitive (x-linked recessive, Natera)

Shown not to apply (1):
- SLC14A1 (solute carrier family 14 member 1 (Kidd blood group)): no known disease relationship (autosomal recessive, ClinGen) PMID:11792714
